# GOBP_BRAIN_DERIVED_NEUROTROPHIC_FACTOR_RECEPTOR_SIGNALING_PATHWAY

Organism: Homo sapiens
Source: MSigDB 2026.2.Hs, GO biological process

brain-derived neurotrophic factor receptor signaling pathway

Members (5):
- BDNF (brain derived neurotrophic factor)
- NFATC4 (nuclear factor of activated T cells 4)
- NTRK2 (neurotrophic receptor tyrosine kinase 2)
- RAPGEF2 (Rap guanine nucleotide exchange factor 2)
- SLC2A4 (solute carrier family 2 member 4)

Exact source: GO:0031547
